Organism: Homo sapiens
Source: Gene Ontology annotations
Aspect: molecular function
Evidence codes: IBA biological aspect of ancestor; IPI physical interaction; ISS sequence or structural similarity

Genes annotated directly (2):
- INHBA (inhibin subunit beta A): enables, IPI with UniProtKB:P27038 PMID:7890768; IPI with ACVR1B PMID:7890768
- MAGI2 (membrane associated guanylate kinase, WW and PDZ domain containing 2): enables, ISS; IBA

GO term: type II activin receptor binding
Binding to a type II activin receptor.
Identifier: GO:0070699
Parent terms: is a activin receptor binding
